# protein aggregate center

Organism: Arabidopsis thaliana
Source: Gene Ontology annotations
Aspect: cellular component
Evidence codes: IDA direct assay

Reversible aggregate of misfolded proteins and chaperones formed to shield thermosensitive proteins from degradation until conditions allow disaggregation and refolding.

Genes annotated directly (2):
- AT1G03290 (ELKS/Rab6-interacting/CAST family protein): located in, IDA PMID:41330383
- AT4G02880 (ELKS/Rab6-interacting/CAST family protein): located in, IDA PMID:41330383

Identifier: GO:0140453
Synonyms: protein aggregate centre
Parent terms: is a intracellular membraneless organelle
